Phenotype: decreased protein degradation
Species: Schizosaccharomyces pombe
Database: PomBase single-locus phenotype annotations
Description: A cellular process phenotype in which the occurrence of protein degradation is decreased.
Identifier: FYPO:0002797
Synonyms: decreased protein breakdown; decreased protein catabolic process; decreased protein catabolism; reduced protein degradation
Parent terms: is a abnormal protein degradation
Child terms with annotated genes: decreased protein degradation during vegetative growth (26); decreased protein degradation during nitrogen starvation (10); decreased protein degradation via N-end rule pathway during vegetative growth (4); decreased anaphase-promoting complex-dependent protein catabolic process (6); decreased proteasomal ubiquitin-dependent protein degradation (4); decreased protein degradation during sporulation (1); decreased protein degradation during cellular response to methyl methanesulfonate (3)

Genes whose perturbation gives this phenotype (9):
- cbp7 (protein Cbp7): cbp7delta (deletion, Other) PMID:34634819
- cbp8 (protein Cbp8): cbp8delta (deletion, Other) PMID:34634819
- cnp1 (centromere-specific histone H3 CENP-A): cnp1-deltaN(1-20) (partial_amino_acid_deletion, Overexpression, Western blot assay) PMID:25298518
- meu13 (TBPIP family protein): meu13delta (deletion, Western blot assay) PMID:15210864
- mid2 (septin ring organizing protein): mid2-336-704 (partial_amino_acid_deletion, Not assayed or wild type, Western blot assay) PMID:12668659
- mis4 (adherin Mis4): mis4-242 (amino_acid_mutation, Not assayed or wild type, microscopy) PMID:11882285
- pxd1 (protein Pdx1): pxd1(74-351) (partial_amino_acid_deletion, Not assayed or wild type, microscopy) PMID:32692737; pxd1-PIP5A (amino_acid_mutation, Not assayed or wild type, microscopy) PMID:32692737; pxd1(1-60) (partial_amino_acid_deletion, Not assayed or wild type, microscopy) PMID:32692737; 2 more
- rec8 (meiotic cohesin complex kleisin subunit Rec8): rec8-7A (amino_acid_mutation, Not assayed or wild type, Western blot assay) PMID:20383139
- rpn12 (proteasome regulatory particle lid subunit RPN12): mts3-1 (unknown, Not assayed or wild type, Western blot assay) PMID:29975113

Further genes annotated to more specific terms (43):
rhp6, atg13, mug28, txl1, pyp2, par1, rpt2, int6, rum1, alm1, hst4, cut23, pof3, epr1, rfc1, ubr1, cut2, cut9, skp1, ump1, mes1, cdt2, srw1, rpn11, ate1,
ubc4, tif211, apc13, cdc13, ubr11, hhp2, pqr1, hsk1, ddb1, ubc11, pcn1, cdt1, isp6, sla1, slp1, atg1, tor2, mei2
